UDP-glucose:hexose-1-phosphate uridylyltransferase activity
Macaca mulatta, Gene Ontology annotations

Catalysis of the reaction: alpha-D-galactose 1-phosphate + UDP-D-glucose = alpha-D-glucose 1-phosphate + UDP-D-galactose.

Identifier: GO:0008108
Parent terms: is a uridylyltransferase activity
Aspect: molecular function
Evidence codes: IBA biological aspect of ancestor; IEA electronic annotation

Genes annotated directly (2):
- GALT (galactose-1-phosphate uridylyltransferase): enables, IEA; IBA
- IL11RA (interleukin 11 receptor subunit alpha): enables, IEA
